Butyltin trichloride
Homo sapiens, DSigDB

Evidence: PubChem bioassay activity

Targets (1):
- NFE2L2 (NFE2 like bZIP transcription factor 2): Ratio Potency (uM) 0.407328 uM; Potency 1.1048 uM; Ratio Potency (uM) 1.36854 uM; Potency 2.4337 uM
